Organism: Homo sapiens
Source: DisGeNET, all sources
Class: Neoplastic Process

Score 0.3 or more (1):
- DICER1 (dicer 1, ribonuclease III)

Score 0.1 to 0.3 (3):
FGF9, YY1, KEAP1

Score below 0.1, mostly text-mined (16):
- TP53 (tumor protein p53)
- AGER (advanced glycosylation end-product specific receptor)
- CD6 (CD6 molecule)
- ATN1 (atrophin 1)
- FGF10 (fibroblast growth factor 10)
- HTN1 (histatin 1)
- IGF1R (insulin like growth factor 1 receptor)
- IGF2 (insulin like growth factor 2)
- MAOA (monoamine oxidase A)
- NCAM1 (neural cell adhesion molecule 1)
- NTRK3 (neurotrophic receptor tyrosine kinase 3)
- RNASE3 (ribonuclease A family member 3)
- TARBP2 (TARBP2 subunit of RISC loading complex)
- TNFSF13B (TNF superfamily member 13b)
- APOL2 (apolipoprotein L2)
- DROSHA (drosha ribonuclease III)

Disease: Pleuropulmonary blastoma
UMLS: C1266144
